Epithelial_stem_cell
Homo sapiens, Enrichr library Jensen TISSUES

Set type: genes or proteins expressed in a tissue or cell type
Resource: http://tissues.jensenlab.org/

Genes (14):
- LGR5 (leucine rich repeat containing G protein-coupled receptor 5)
- KRT15 (keratin 15)
- PAX6 (paired box 6)
- KRT3 (keratin 3)
- FGF10 (fibroblast growth factor 10)
- BMI1 (BMI1 proto-oncogene, polycomb ring finger)
- KRT14 (keratin 14)
- AMDHD1 (amidohydrolase domain containing 1)
- CTNNB1 (catenin beta 1)
- ABCG2 (ATP binding cassette subfamily G member 2 (JR blood group))
- KRT19 (keratin 19)
- POU5F1 (POU class 5 homeobox 1)
- LGR6 (leucine rich repeat containing G protein-coupled receptor 6)
- LRIG1 (leucine rich repeats and immunoglobulin like domains 1)
